Organism: Homo sapiens
Source: Harmonizome dataset HMDB Metabolites of Enzymes
Set type: metabolite
Association: protein-metabolite associations by manual literature curation
Measurement: association by literature curation

Genes (26):
- LIPF (lipase F, gastric type)
- PNPLA4 (patatin like domain 4, phospholipase and triacylglycerol lipase)
- MOGAT2 (monoacylglycerol O-acyltransferase 2)
- LIPC (lipase C, hepatic type)
- LIPG (lipase G, endothelial type)
- PNPLA2 (patatin like domain 2, triacylglycerol lipase)
- LIPE (lipase E, hormone sensitive type)
- PLB1 (phospholipase B1)
- P4HB (prolyl 4-hydroxylase subunit beta)
- PNLIPRP1 (pancreatic lipase related protein 1)
- MTTP (microsomal triglyceride transfer protein)
- MGLL (monoglyceride lipase)
- PNLIPRP2 (pancreatic lipase related protein 2 (gene/pseudogene))
- LPL (lipoprotein lipase)
- MOGAT3 (monoacylglycerol O-acyltransferase 3)
- CEL (carboxyl ester lipase)
- APOC2 (apolipoprotein C2)
- PLIN4 (perilipin 4)
- PNPLA3 (patatin like domain 3, 1-acylglycerol-3-phosphate O-acyltransferase)
- PNLIPRP3 (pancreatic lipase related protein 3)
- DGAT2 (diacylglycerol O-acyltransferase 2)
- DGAT1 (diacylglycerol O-acyltransferase 1)
- PNLIP (pancreatic lipase)
- CES1 (carboxylesterase 1)
- MOGAT1 (monoacylglycerol O-acyltransferase 1)
- GPAT3 (glycerol-3-phosphate acyltransferase 3)

Gene list: TG(18:1(11Z)/16:0/18:1(11Z))[iso3]
Link: http://www.hmdb.ca/metabolites/HMDB10437
